LACRT (Homo sapiens): relations recorded in curated interaction databases

LACRT interacts with ACOX1 (IntAct/BioGRID) [PMID 28514442]; AEBP2 (IntAct/BioGRID) [PMID 27705803]; ALDH3B1 (BioGRID) [PMID 26186194]; ANKK1 (IntAct/BioGRID) [PMID 32707033]; APP (BioGRID) [PMID 21832049]; ARSK (IntAct/BioGRID) [PMID 28514442, 33961781]; ATP11C (BioGRID) [PMID 33961781]; C22orf31 (IntAct/BioGRID) [PMID 26186194, 28514442, 33961781]; CASP5 (IntAct/BioGRID) [PMID 28514442, 33961781]; CCDC148 (IntAct/BioGRID) [PMID 26186194, 28514442, 33961781]; CDKL3 (IntAct/BioGRID) [PMID 32707033]; CHD4 (BioGRID) [PMID 28977666]; CIMIP2B (BioGRID) [PMID 33961781]; CLCN2 (BioGRID) [PMID 33961781]; DDX31 (IntAct/BioGRID) [PMID 28514442, 33961781]; DDX3X (BioGRID) [PMID 34445801]; DHRS12 (BioGRID) [PMID 33961781]; DLX6 (BioGRID) [PMID 33961781]; DUSP12 (BioGRID) [PMID 27432908]; DUSP13A (BioGRID) [PMID 27432908]; DUSP13B (BioGRID) [PMID 27432908]; DYRK3 (IntAct/BioGRID) [PMID 32707033]; EHMT2 (IntAct/BioGRID) [PMID 27705803]; EMC4 (IntAct/BioGRID) [PMID 28514442]; ERO1A (BioGRID) [PMID 33961781].
LACRT interacts with ESR2 (BioGRID) [PMID 29509190]; FKBP14 (BioGRID) [PMID 33961781]; FN1 (BioGRID/HPRD) [PMID 11419941]; FN3KRP (IntAct/BioGRID) [PMID 26186194, 28514442, 33961781]; GIP (BioGRID) [PMID 33961781]; GJB5 (BioGRID) [PMID 33961781]; GNMT (BioGRID) [PMID 33961781]; GOLGA8A (BioGRID) [PMID 33961781]; GOLM1 (BioGRID) [PMID 33961781]; GRK4 (IntAct/BioGRID) [PMID 32707033]; HBM (IntAct/BioGRID) [PMID 28514442, 33961781]; HECW2 (BioGRID) [PMID 24163370]; HYOU1 (BioGRID) [PMID 33961781]; IRAK2 (IntAct/BioGRID) [PMID 32707033]; ITLN2 (BioGRID) [PMID 33961781]; JAK3 (IntAct/BioGRID) [PMID 32707033]; KATNA1 (IntAct/BioGRID) [PMID 28514442, 33961781]; KCNIP4 (IntAct/BioGRID) [PMID 26186194, 28514442, 33961781]; KIAA0319L (IntAct/BioGRID) [PMID 28514442, 33961781]; KIF14 (BioGRID) [PMID 31586073]; KLK10 (BioGRID) [PMID 33961781]; LRRC8E (BioGRID) [PMID 33961781]; MAP1LC3C (IntAct) [PMID 20562859]; MYLK (IntAct/BioGRID) [PMID 32707033]; NDST2 (IntAct/BioGRID) [PMID 28514442].
LACRT interacts with NEUROD1 (IntAct/BioGRID) [PMID 26186194, 28514442, 33961781]; NID1 (BioGRID/HPRD) [PMID 11419941]; NINL (BioGRID) [PMID 26485645]; NTSR1 (BioGRID) [PMID 33961781]; NUAK2 (IntAct/BioGRID) [PMID 32707033]; OR13C3 (BioGRID) [PMID 33961781]; PCCB (BioGRID) [PMID 33961781]; PCK2 (IntAct/BioGRID) [PMID 28514442, 33961781]; PCYOX1L (IntAct/BioGRID) [PMID 28514442, 33961781]; PLXNA2 (IntAct/BioGRID) [PMID 28514442, 33961781]; PMEPA1 (BioGRID) [PMID 33961781]; POC5 (IntAct) [PMID 30845169]; POLL (IntAct/BioGRID) [PMID 26186194, 28514442, 33961781]; PPCS (BioGRID) [PMID 33961781]; PPP1R3C (IntAct/BioGRID) [PMID 26186194, 28514442, 33961781]; PRAP1 (IntAct/BioGRID) [PMID 26186194, 28514442, 33961781]; PYCR3 (BioGRID) [PMID 33961781]; RAD23A (BioGRID) [PMID 33961781]; RANBP9 (BioGRID) [PMID 35833506]; RNF114 (IntAct/BioGRID) [PMID 28514442]; RNGTT (BioGRID) [PMID 27432908]; RSPO1 (IntAct/BioGRID) [PMID 26186194, 28514442, 33961781]; SDC1 (BioGRID/HPRD) [PMID 16982797, 23504321]; SELENON (IntAct/BioGRID) [PMID 28514442, 33961781]; SFXN4 (BioGRID) [PMID 33961781].
LACRT interacts with SLC25A10 (BioGRID) [PMID 26186194, 28514442, 33961781]; SLC2A6 (IntAct/BioGRID) [PMID 28514442, 33961781]; SMAD3 (IntAct/BioGRID) [PMID 26186194, 28514442, 33961781]; SNX27 (IntAct/BioGRID) [PMID 28514442, 33961781]; SPNS3 (BioGRID) [PMID 33961781]; TGM2 (BioGRID) [PMID 23425695]; THUMPD2 (IntAct/BioGRID) [PMID 28514442, 33961781]; TMEM176B (BioGRID) [PMID 33961781]; TMEM248 (BioGRID) [PMID 33961781]; TMEM74 (BioGRID) [PMID 33961781]; TTLL9 (IntAct/BioGRID) [PMID 28514442, 33961781]; VTN (BioGRID/HPRD) [PMID 11419941]; WDFY3 (BioGRID) [PMID 33961781]; WWOX (BioGRID) [PMID 24550385]; ZNF691 (BioGRID) [PMID 33961781].